GO term: negative regulation of GTPase activity
Species: Xenopus laevis
Database: Gene Ontology annotations
Description: Any process that stops or reduces the rate of GTP hydrolysis by a GTPase.
Identifier: GO:0034260
Synonyms: down regulation of GTPase activity; down-regulation of GTPase activity; downregulation of GTPase activity; negative regulation of guanosinetriphosphatase activity
Parent terms: is a regulation of GTPase activity; is a negative regulation of biological process; is a negative regulation of hydrolase activity
Aspect: biological process
Evidence codes: ISS sequence or structural similarity

Genes annotated directly (2):
- sh3bp4.S (SH3-domain binding protein 4 S homeolog): acts upstream of or within, ISS
- sh3bp4.L (SH3-domain binding protein 4 L homeolog): acts upstream of or within, ISS
